platelet-derived growth factor binding
Canis lupus familiaris, Gene Ontology annotations

Binding to platelet-derived growth factor.

Identifier: GO:0048407
Synonyms: PDGF binding
Parent terms: is a growth factor binding
Aspect: molecular function
Evidence codes: IBA biological aspect of ancestor; IEA electronic annotation

Genes annotated directly (2):
- PDGFRA (platelet derived growth factor receptor alpha): enables, IBA; IEA
- PDGFRB (platelet derived growth factor receptor beta): enables, IBA; IEA

Genes annotated directly: enables, IEA (4):
COL1A1, COL3A1, COL6A1, COL4A1
